# potassium:proton antiporter activity

Organism: Drosophila melanogaster
Source: Gene Ontology annotations
Aspect: molecular function
Evidence codes: IBA biological aspect of ancestor; IMP mutant phenotype; ISS sequence or structural similarity

Enables the transfer of a solute or solutes from one side of a membrane to the other according to the reaction: K+(in) + H+(out) = K+(out) + H+(in).

Genes annotated directly (5):
- CG5989 (uncharacterized protein): enables, ISS
- Letm1 (Leucine zipper and EF-hand containing transmembrane protein 1): enables, IMP PMID:20026556
- Nhe1 (Na[+]/H[+] hydrogen exchanger 1): enables, IBA
- Nhe2 (Na[+]/H[+] hydrogen exchanger 2): enables, IBA
- Nhe3 (Na[+]/H[+] hydrogen exchanger 3): enables, IBA

Identifier: GO:0015386
Synonyms: potassium:hydrogen antiporter activity
Parent terms: is a solute:potassium antiporter activity; is a metal cation:proton antiporter activity
